# congenital structural myopathy

Organism: Xenopus laevis
Source: Alliance of Genome Resources disease annotations
Evidence codes: IEA electronic annotation

A myopathy that is characterized by hypotonia, muscle weakness, and delayed development of motor skills.

Associated genes (8):
- mtm1.S (myotubularin 1 S homeolog): implicated via orthology, IEA based on MTM1 (Hsa)
- myf6.L (myogenic factor 6 L homeolog): implicated via orthology, IEA based on MYF6 (Hsa)
- col6a2.S (collagen, type VI, alpha 2 S homeolog): implicated via orthology, IEA based on COL6A2 (Hsa)
- ankrd1.L (ankyrin repeat domain 1 (cardiac muscle) L homeolog): implicated via orthology, IEA based on ANKRD1 (Hsa)
- mtm1.L (myotubularin 1 L homeolog): implicated via orthology, IEA based on MTM1 (Hsa)
- myf6.S (myogenic factor 6 S homeolog): implicated via orthology, IEA based on MYF6 (Hsa)
- col6a2.L (collagen, type VI, alpha 2 L homeolog): implicated via orthology, IEA based on COL6A2 (Hsa)
- ankrd1.S (ankyrin repeat domain 1 (cardiac muscle) S homeolog): implicated via orthology, IEA based on ANKRD1 (Hsa)

Further genes annotated to more specific terms (38):
des.2.S myot.S myl2.L ryr1.S flnc.L cav3.2.L bin1.L unc45b.L map3k20.L map3k20.S speg.S des.S cryab.S bag3.L ccdc78.S ldb3.L myot.L myl2.S cryab.L unc45b.S cav3.L hspb8.S bin1.S svil.S hspb8.L
speg.L dnm2.L bag3.S pyroxd1.L ryr1.L cav3.2.S dnm2.S des.2.L mtmr14.S svil.L ldb3.S des.L flnc.S

Identifier: DOID:422
Synonyms: congenital fiber type disproportion myopathy; congenital non progressive myopathies; congenital non-progressive myopathy; congenital structural myopathies
Parent terms: is a physical disorder; is a congenital myopathy; is a Developmental Disease
Child terms with annotated genes: myofibrillar myopathy (23); congenital myopathy 1B (2); distal myopathy Tateyama type (3); autosomal recessive centronuclear myopathy (6); centronuclear myopathy 2 (2); centronuclear myopathy 1 (3); centronuclear myopathy 4 (1); centronuclear myopathy X-linked (2); centronuclear myopathy (12)
